# nutrient uptake: decreased (valine)

Organism: Saccharomyces cerevisiae S288C
Source: Saccharomyces Genome Database phenotype annotations

Genes whose perturbation gives this phenotype (1):
- BAP2 (branched-chain amino acid permease BAP2): null, classical genetics PMID:7495881

Parent terms: is a nutrient uptake: decreased
